Organism: Homo sapiens
Source: ChEA3 tissue library, heart
Content: genes co-expressed with the factor in samples of this tissue

Co-expressed genes (300):
GNPNAT1, ZNF761, ARSL, FAM86DP, CHRNA5, NUS1, OR7E12P, ZNF232, COCH, BMS1, KNOP1, EAF1, NANP, ZNF525, FAM86B3P, GPN1, TMC7, ZNF701, ZNF286B, MAL2, MYCL, CTTNBP2NL, NOL10, HAUS2, RPP38,
KCTD14, ZNF845, ZC3H12B, DONSON, RIPK4, GLUD2, WDR89, MED6, SLC37A4, USP3, SGO1, FAM149B1, LL22NC03-80A10.6, TMEM260, EBPL, RP11-465B22.3, PDXDC1, ZNF578, HSPA14, ZNF876P, ZNF816, ANKRD6, API5, LEMD1, FAM86B1,
RCAN3, ANKEF1, ZSCAN32, BRD3OS, CSNK1G1, RP11-113C12.4, CFAP91, RAB40A, NBPF3, MTERF1, PRIM2, WDR77, POLR1E, PRPF18, EXO5, WRN, FAM86C1P, ASRGL1, ANKRD18CP, RBM47, U47924.6, DNAAF4, TMEM254, EMG1, MNAT1,
ANKRD13C-DT, FAM86EP, MACC1, SYNE4, ZNF778, BEST4, ROCK1, ERVK3-1, ZNF322, TRIM17, RCN1, ZNF613, MED4, RNF2, RP11-467J12.4, RNF32, LRRC37B, PARG, ZNF137P, CSNK2A1, SLC6A17, MYB, CFAP92, NBDY, TAF1A,
HNRNPA1L2, TMEM128, SNX10, PPFIA1, NOP14, WDR70, ZBTB35, EIF4E2, RSRC1, DPH3, ZYG11A, WNT3, UBE2L3, SLC50A1, SCG3, PHKG2, PGA5, BRI3BP, LRRC37BP1, ATP6AP1L, EIF2AK3, SHQ1, ZNF267, IQCH, RCL1,
RP11-15H20.8, CHST6, CENPBD1P, ENPP7P2, LRRC8B, DNAJB13, ABCC6P1, FAM91A1, SLC30A5, FABP7, ELOA, ZNF273, ZCCHC7, POLR1H, ERCC8, TCTN2, SPDYE5, DCP1A, RP11-574K11.31, KHDRBS2, UCHL3, PRKX, UBXN8, KIF27, CTD-2116N17.1,
TUBA1C, XKR7, FUT4, ZDHHC4, EEF2KMT, KDM4D, FER1L5, NUP37, TNFRSF10A, HSD17B6, BAALC, IL21R, CD99P1, AGAP4, PGA3, ATP6V0D2, AC007875.2, ZNF23, GALNT7, NBPF12, VSIG10, SEC22B, DTNB, CENPN, RPL13AP7,
ODF2, GLYATL1, IFT70B, ZCCHC18, OVOS2P, CERS2, ZNF28, TEN1-CDK3, FAR2, BCR, EIF2B2, SENP8, CASP8AP2, PCED1B, STAM, ZNF702P, FAM86HP, MTRF1L, CDC14A, NBPF15, BPHL, PCGF3, C21orf91, HAUS5, RP11-611O2.3,
NFATC3, RP11-453E17.3, RP11-419C5.2, OBI1, HOXB7, RP11-434D12.1, RP3-454G6.2, PLGLB1, RPL23AP65, PIGBOS1, XYLB, ATG9B, DGCR5, FSIP1, PSMD7, ZNF19, CHMP1B2P, KCNE3, CDYL2, DGUOK, RP11-1277A3.2, CLUHP3, RBM4B, MRPS31P4, DET1,
IQANK1, CIBAR1, KCP, ALG10, ATP2C2, RP11-345P4.6, FRMPD3, ZNF718, VENTX, RP11-27I1.4, BCRP2, UPK1A, CPSF1P1, STX6, C5orf34, RP4-777O23.3, BMS1P8, RP11-496H1.1, RPS18P9, GPR55, SLX4, RP11-303G3.6, RP11-515E23.1, KLRA1P, Z97634.3,
UGT2B11, APOBEC3F, DHX57, ATG101, NKX6-2, COXFA4L3, OVOL1, STRIP1, KRTAP5-11, KTI12, CTD-2331H12.8, GCSHP5, ALOX12P2, HOXA1, FAM231D, NSFL1C, TNFSF14, FAM187A, SLC44A3-AS1, FRG1HP, IDSP1, MON1B, DDX19B, SAXO2, ZNF57,
ANKRD20A2P, TMEM35B, PGA4, RCN1P2, LRRC37A9P, MED8, OIP5, PAX9, ALKBH6, ALX3, YAP1, OR7E38P, SRARP, ZNF518A, LRRC74BNL, SLC16A6, MANEAL, PCBP2P1, CCDC148, TTC4, FAM135B, TTF2, SERHL2, PDXDC2P, ERICH2

Transcription factor: ZNF600 (zinc finger protein 600)
